Set: mitochondrion disassembly
Species: Homo sapiens
Database: Harmonizome dataset GO Biological Process Annotations 2023
Link: http://amigo.geneontology.org/amigo/term/GO_0061726
Set type: biological process
Association: gene-biological process associations from curated gene annotations
Measurement: association by literature curation

Genes (38):
- AMBRA1 (autophagy and beclin 1 regulator 1)
- ATG12 (autophagy related 12)
- ATG2A (autophagy related 2A)
- ATG2B (autophagy related 2B)
- ATG3 (autophagy related 3)
- ATG5 (autophagy related 5)
- ATG7 (autophagy related 7)
- ATG9A (autophagy related 9A)
- ATG9B (autophagy related 9B)
- BECN1 (beclin 1)
- BNIP3 (BCL2 interacting protein 3)
- CISD2 (CDGSH iron sulfur domain 2)
- CTSK (cathepsin K)
- FBXL4 (F-box and leucine rich repeat protein 4)
- FBXO7 (F-box protein 7)
- FIS1 (fission, mitochondrial 1)
- FUNDC1 (FUN14 domain containing 1)
- FUNDC2 (FUN14 domain containing 2)
- GABARAP (GABA type A receptor-associated protein)
- GABARAPL1 (GABA type A receptor associated protein like 1)
- GABARAPL2 (GABA type A receptor associated protein like 2)
- GABARAPL3 (GABA type A receptor associated protein like 3 (pseudogene))
- MAP1LC3A (microtubule associated protein 1 light chain 3 alpha)
- MAP1LC3B (microtubule associated protein 1 light chain 3 beta)
- MAP1LC3B2 (microtubule associated protein 1 light chain 3 beta 2)
- MAP1LC3C (microtubule associated protein 1 light chain 3 gamma)
- MARK2 (microtubule affinity regulating kinase 2)
- PINK1 (PTEN induced kinase 1)
- PRKN (parkin RBR E3 ubiquitin protein ligase)
- RB1CC1 (RB1 inducible coiled-coil 1)
- SNX33 (sorting nexin 33)
- SNX7 (sorting nexin 7)
- SQSTM1 (sequestosome 1)
- USP30 (ubiquitin specific peptidase 30)
- WDR45 (WD repeat domain 45)
- WDR45B (WD repeat domain 45B)
- WIPI1 (WD repeat domain, phosphoinositide interacting 1)
- WIPI2 (WD repeat domain, phosphoinositide interacting 2)
